MID1IP1
Homo sapiens, Harmonizome dataset Pathway Commons Protein-Protein Interactions

MID1 interacting protein 1.  (NCBI Entrez Gene Database, 58526)

Link: http://www.ncbi.nlm.nih.gov/gene/58526
Set type: interacting protein
Association: protein-protein associations from low-throughput or high-throughput protein-protein interaction data
Measurement: association by data aggregation

Genes (7):
- APOE (apolipoprotein E)
- GSK3B (glycogen synthase kinase 3 beta)
- HNF1A (HNF1 homeobox A)
- HNF4A (hepatocyte nuclear factor 4 alpha)
- MID1 (midline 1)
- SUFU (SUFU negative regulator of hedgehog signaling)
- UBC (ubiquitin C)
